Organism: Drosophila melanogaster
Source: Alliance of Genome Resources disease annotations
Evidence codes: IEA electronic annotation

Associated genes (1):
- cos (costa): implicated via orthology, IEA based on Kif7 (Mmu)

Disease: acrocallosal syndrome
A syndrome that is an autosomal recessive disorder, which is characterized by corpus callosum agenesis, polydactyly, multiple dysmorphic features, motor and mental retardation.
Identifier: DOID:9250
Synonyms: ACLS; acrocallosal syndromes; acrocallosal syndrome, Schinzel type; hallux duplication, postaxial polydactyly, and absence of corpus callosum; Schinzel acrocallosal syndrome; Schinzel syndrome 1
Parent terms: is a digenic disease; is a syndrome; is a Agenesis of Corpus Callosum
